# PKLR

Organism: Homo sapiens
Source: Harmonizome dataset Pathway Commons Protein-Protein Interactions
Set type: interacting protein
Association: protein-protein associations from low-throughput or high-throughput protein-protein interaction data
Measurement: association by data aggregation

pyruvate kinase, liver and RBC. The protein encoded by this gene is a pyruvate kinase that catalyzes the transphosphorylation of phohsphoenolpyruvate into pyruvate and ATP, which is the rate-limiting step of glycolysis. Defects in this enzyme, due to gene mutations or genetic variations, are the common cause of chronic hereditary nonspherocytic hemolytic anemia (CNSHA or HNSHA). Multiple transcript variants encoding different isoforms have been found for this gene. [provided by RefSeq, Jul 2008] (NCBI Entrez Gene Database, 5313)

Genes (295):
EIF3G CS EIF3H CKB ANP32B PSMC6 XRCC6 TOR1AIP2 EIF4G1 NME1 CNDP2 NPEPPS FLOT2 RPS11 CAD PFN1 CTSD VCP RUVBL1 LONRF2 PGM2 WDR1 TMED10 ACAA1 DDX41
PGD RAB7A GARS1 XPO5 KRT77 CBR3 HSP90AA1 PRKDC EIF4G3 PSMD6 SEC23A PABPN1 CLTC VPS45 NXN CSE1L RAN HSPD1 ANXA1 NME2 SSBP1 YBX1 RIMBP2 MOGS SHMT2
GOT1 ABAT TKT XRCC5 SYNCRIP ENO1 ZNFX1 ACAD9 FLNA VARS1 RPS19 KRT18 CLEC4G OXSR1 GPX4 CDC73 IQGAP1 DSP TIMM44 ACTN4 DHX29 RBMX HSPH1 OPA1 PDIA3
APEX1 RPS25 YWHAE NACA GAPDH COPG1 FLNB FASN TUBA1B ECPAS CLIC1 OTUD5 KRT19 HADHB PSMD2 KYNU TRIM28 ACO2 PRDX1 PFKP KIF23 WWOX LRP1 EIF4A1 MARK2
PRRC2B TUBA1C SF3B1 HSPE1 RACK1 DAB2 UBE2L3 GANAB ACTB JUP ESYT1 ATIC HNRNPA2B1 SEC22B SET LANCL2 FKBP1A ANXA2 CCT7 PKM PRDX6 TRAP1 ALDOC GNA13 TUBB1
ARPC4 EIF3C G6PD ARF1 RPS7 TLE3 RAB10 TUBB3 UBC EEF1A2 MYOC FIS1 EEF1G HSPA9 BZW1 WDCP MED14 ABCF1 FERMT2 PRDX3 TMX1 HSP90B1 DDX3X PSMB2 KRT85
HSPB1 TAGLN2 VCL PRXL2A ACTC1 PSMA7 PSMC1 TUBA3C TXN GNAL PXN DHX9 HNRNPK PAK1 SLC3A2 RBM14 CTTN USPL1 HEBP2 IPO7 RAP2C HDHD5 DHX15 PCK2 MYH10
P4HB RPLP0 TUBB4B GTF3C4 GRB2 INPP4B USP3 CAND1 CACYBP RPS24 MDH2 PRKAR2A KRT4 COPA ELL NIF3L1 YWHAZ DCPH1 USP11 CTPS2 EIF3I ETFA PCBP1 TUBB PCNA
PRDX2 TPM1 ANKFY1 TPI1 SPTAN1 KIF5B ACTG1 PYGB ATP2A2 MYH9 HADHA UGDH GYS1 ANP32A DLAT EIF3B TRIM25 HSPA8 EEF2 DDX17 CYLD IDH1 CDK5 HSPA5 PSMA5
ACLY IDH2 NHERF1 YBX3 HYOU1 HUWE1 ATP5F1B TNPO2 KPNB1 NPM1 CLTCL1 RPS14 EZR PABPC1 EIF3D SIN3A LDHA RPL31 PIP MCM5 SYNE1 DYNC1H1 NUMA1 KRT10 MTHFD1
PDIA4 RTCB CDK2 ARHGAP1 AP3D1 PHGDH RPL18 ASNS HSPA1B ALDOA COL1A1 GPI DAGLB RPS2 AHNAK PGK1 TUBB2A PRPF8 PUS1 SUMO4 GSN PLCB3 SARS1 ARHGEF6 EEF1A1
HSP90AB1 CFL1 RPS10 TP53 OTUB1 PPP2R2D CUL3 TUBA1A NSDHL ACTN1 DTD1 WDTC1 YWHAB KRT8 RAB1A PFKL AARS1 RPS16 DNM1L EIF3A

Link: http://www.ncbi.nlm.nih.gov/gene/5313
